Organism: Homo sapiens
Source: ChEA3 tissue library, prostate
Content: genes co-expressed with the factor in samples of this tissue

Co-expressed genes (300):
ZNF227 FAM76B ZNF45 ZNF229 ZNF510 WASHC4 ZNF343 PAXBP1 HCFC2 BIVM-ERCC5 ZNF181 SKIC3 ZNF420 THOC1 TRAPPC8 TDRD3 AC084219.2 ZNF607 ZNF833P RBM39 ZNF354C RBAK VPS50 ZNF222 ZNF226
ZNF24 CEP192 KMT5B SPICE1 ZNF782 WRN ZNF189 SP3 TAS2R14 ZNF443 CPSF6 FUBP3 LEMD3 MIB1 SUPT20H ZNF197 PEX1 ZNF484 RBM12B LCA5 ZNF235 RBM26 HDAC8 STRN RP11-255H23.2
MIOS ZNF223 MAP4K3 CEP290 ZNF776 TSLIG2 UBR2 GOLGA5 DPP8 EXOC6 GTF3C3 RB1CC1 ZNF182 TRAPPC11 ZFP30 ZNF146 TENT2 MIER3 RBM12 ZNF285 PTAR1 BRWD1 ITCH TMEM87A ATP11B
TDRD7 SGMS1 TOP2B CNOT2 NBR1 TLK2 CTD-2528L19.4 GABPA MSANTD3-TMEFF1 DYRK1A ZNF700 CRNKL1 ZNF254 USP16 ARFGEF2 THUMPD2 CTDSPL2 TMEM161B TMEM263 NFXL1 ZNF12 ZNF461 PRPF39 SEZ6L TBX20
METTL14 ICE1 CEP83 USP37 ZNF569 ZNF543 PHF3 SOCS6 CEP350 MBTD1 VCPIP1 TRAPPC13 PHF6 GRIP1 BCO1 TMF1 SLC39A6 PPP4R3B SCYL2 DCUN1D1 RAB22A ZNF565 CEP295 SMARCAD1 ZNF41
ZNF780B RBM34 TM9SF3 CUL5 MRE11 SLC5A7 ZMYM5 KRT83 FXYD6-FXYD2 TCF12 ARK2N CHM RP11-578F21.6 NIPSNAP3B USO1 HAND1 ZBTB14 SYN1 PDS5A WDR19 RMP64 UBR1 ERCC6L2 RAB23 LMBRD2
C21orf91 VN1R1 CDC40 ATP11C BTAF1 PSD SPOPL AFTPH TMX3 ANKRD28 RALGAPB PREPL XPNPEP2 ZNF148 LMBR1 BIRC7 ZFP28 NUP107 ZDBF2 TYW1B GNPDA2 PHF14 ZNF449 CHIC1 SLC39A12
TSKS ELP1 DEFB124 PIBF1 ZNF559-ZNF177 SPINK4 SHLD2 CTD-2587H24.4 CPD CTD-2026G22.1 APPL1 KIF5A ZNF221 YES1 ZC2HC1A ZFP62 CES5A SEL1L2 RAB8B DPY19L4 CIDEA ZBTB11 LYSMD3 FRS2 ZBTB35
RHOXF1 ZNF654 COG6 ZNF253 ZFY SAAL1 ZNF614 EGFL6 LCORL FABP4 RBM27 CRBN ZNF134 RP5-874C20.8 CSNK1A1P1 RICTOR AP4E1 BLTP3B CANX ZBTB26 TPP2 RIT2 UBR5 TDRD1 SMCHD1
LGALS12 AC002985.3 PGGT1B CASD1 ZSCAN23 RNGTT NT5C3AP1 TASP1 SNX31 MED13 CEACAM21 RNMT ZNF845 CHURC1-FNTB METTL4 RALBP1 C3orf38 CEP57 FKTN U2SURP ZNF407 ZNF256 VEZT CSNK1G3 ATAD1
WDR49 SPAST INMT-MINDY4 AC026348.1 HNRNPLL USP45 RLIM SNCG INVS ETNK1 MORC3 HACE1 RELCH SCAPER ORC3 CCNT2 HAS1 THAP12 DNAJB14 PPP1R9A CASR TRIP11 RIF1 DIAPH2 NR1D2
PRKAR1A ZNF680 BTBD16 RHOBTB3 TRAPPC6B TMEM123 FBXL3 AURKC ZNF260 ZNF507 NCOA3 SOS2 USP47 RP3-369A17.6 ZNF92 RNF20 IL13 TAOK1 ZDHHC21 C2CD5 ZNF606 TOR1AIP1 TRPM7 RAPGEF6 PSD3

Transcription factor: ZNF112 (zinc finger protein 112)
